Organism: Mus musculus
Source: Gene Ontology annotations
Aspect: biological process
Evidence codes: IDA direct assay

Genes annotated directly (1):
- Pomc (pro-opiomelanocortin-alpha): involved in, IDA (occurs in paraventricular nucleus of hypothalamus) PMID:25096581

GO term: positive regulation of oxytocin production
Any process that activates or increases the frequency, rate or extent of production of oxytocin.
Identifier: GO:0140668
Parent terms: is a positive regulation of gene expression; is a regulation of oxytocin production
Regulates: positively regulates oxytocin production
